18044827-Table2
Homo sapiens, Harmonizome dataset GeneSigDB Published Gene Signatures

Study: PMID:18044827
Link: http://genesigdb.org/genesigdb/signaturedetail.jsp?signatureId=18044827-Table2
Set type: PubMedID
Association: gene-PubMedID associations by PubMedID of publication reporting gene signature
Measurement: association by data aggregation

Genes (270):
ADAM10, ADAM11, ADAM12, ADAM15, ADAM17, ADAM19, ADAM2, ADAM20, ADAM22, ADAM23, ADAM28, ADAM29, ADAM33, ADAM7, ADAM8, ADAM9, ADAMDEC1, ADAMTS1, ADAMTS10, ADAMTS12, ADAMTS14, ADAMTS15, ADAMTS18, ADAMTS19, ADAMTS2,
ADAMTS20, ADAMTS3, ADAMTS4, ADAMTS5, ADAMTS7, ADAMTS8, ADAMTSL1, ADAMTSL2, ADAMTSL3, ADAMTSL4, ADAMTSL5, ADRM1, APAF1, APP, BST1, BST2, CD44, CD47, CEACAM1, CEACAM6, CEACAM7, CEACAM8, CELA1, CELA2A, CELA2B,
CERCAM, CERT1, CHL1, CHMP1A, CHPF, CHST11, CHST13, CHST3, CHSY1, CIB2, CIB3, CLMP, CLPP, CLPX, COL12A1, COL13A1, COL14A1, COL15A1, COL16A1, COL18A1, COL1A1, COL1A2, COL21A1, COL25A1, COL2A1,
COL3A1, COL4A1, COL4A2, COL4A5, COL4A6, COL5A2, COL5A3, COL6A1, COL6A2, COL6A3, COL7A1, COL8A2, COL9A1, COL9A2, COL9A3, COLQ, COMP, CORIN, CSPG5, CTSB, CTSC, CTSD, CTSE, CTSF, CTSG,
CTSH, CTSK, CTSO, CTSS, CTSV, CTSW, CTSZ, ECM1, ELANE, EMILIN1, EMILIN2, ESAM, FANK1, FBLN1, FBLN2, FBLN5, FBN1, FBN2, FBN3, FCN1, FLRT3, FSD1, GZMH, GZMK, HABP2,
HAPLN2, HAS2, HAS3, HMMR, HPN, HSPG2, HTRA3, HYAL2, HYAL3, ICAM1, ICAM2, ICAM3, ICAM4, ICAM5, ILKAP, IMMP2L, IMPG1, IMPG2, ITGA1, ITGA11, ITGA3, ITGA5, ITGA6, ITGA7, ITGA8,
ITGA9, ITGAE, ITGAL, ITGAM, ITGAV, ITGB1, ITGB2, ITGB3BP, ITGB5, ITGB7, ITGB8, ITGBL1, JAM2, LAMA2, LAMA3, LAMA4, LAMA5, LAMB1, LAMB2, LAMB3, LAMC1, LAMC2, LRFN3, LRFN4, LRFN5,
MADCAM1, MARCO, MASP1, MATN1, MBTPS1, MCAM, MGP, MMP1, MMP10, MMP11, MMP12, MMP13, MMP14, MMP15, MMP16, MMP17, MMP19, MMP2, MMP21, MMP23B, MMP24, MMP25, MMP27, MMP28, MMP3,
MMP7, MMP8, MMP9, NAPSB, NGRN, NMRK2, OPCML, P3H1, P4HA1, P4HA2, P4HA3, P4HB, PCLO, PCOLCE, PECAM1, PI15, PI16, PI3, PLOD2, PLOD3, PRG2, PRG3, PRSS12, PRSS16, PRSS21,
PRSS22, PRSS23, PRSS50, PSMB8, RCE1, SATB1, SDC2, SDF2, SELE, SENP1, SENP3, SENP6, SERPINA10, SERPINA3, SERPINA5, SERPINA6, SERPINA7, SERPINH1, SLPI, SMOC2, SPARC, SPARCL1, SPINK4, SPINK5, SPINT1,
SPINT2, SPOCK2, SPOCK3, SPON1, SRRM1, SRRM2, STAG1, STAG3, STIM1, STIM2, TAF10, TIMP1, TMPRSS2, TMPRSS4, TNC, TNR, TNXB, VCAM1, VTN, VWF
